# PD139705

Organism: Homo sapiens
Source: Probes & Drugs

Targets (4):
- F13A1 (coagulation factor XIII A chain): covalent; biochemical pActivity 6.49
- TGM1 (transglutaminase 1): biochemical pActivity 5.17
- TGM2 (transglutaminase 2): covalent; biochemical pActivity 5.8; cellular pActivity 5.8
- TGM3 (transglutaminase 3): covalent
